# Deep Vein Thrombosis

Organism: Homo sapiens
Source: DisGeNET, all sources
Class: Disease or Syndrome

Score 0.3 or more (21):
SERPINC1, F2, F5, MTHFR, PROC, F13A1, F3, TFPI, PLG, PLAT, EPO, JAK2, KDR, LPA, SERPINA10, CSF2, F7, F8, F13B, PLAU, PIGM

Score 0.1 to 0.3 (15):
PROS1, PROCR, F9, HABP2, ABO, THBD, AKT1, F10, SERPINE1, PMM2, COX7A2L, TSPAN15, SLC44A2, FUNDC2, F11-AS1

Score below 0.1, mostly text-mined (194):
COX8A, CRP, IL6, SELP, VWF, ACE, APOE, IL18, PC, CCL2, ADAMTS13, VKORC1, APEX1, CBS, CPB2, CYP2C9, F11, IL17A, MMP2, C20orf181, ALB, APC, CD40, FGB, FGG,
SERPIND1, HLA-DPB1, CXCL8, CXCR2, ITGB3, KLKB1, KNG1, LEP, MTRR, NFKB1, NOS3, PECAM1, PLA2G1B, PLA2G2A, PRKCD, PTEN, PTS, RBBP6, STAT3, TNF, VEGFA, PLA2G6, PRKRA, ARHGEF7, POU2F3,
ASCC1, CLEC1B, TLR9, ZNF415, CYP4V2, MIR150, MIR195, MIR495, MIR532, MIR582, RN7SL263P, H3P40, A2M, SERPINA3, ACR, ACTG1, ACTG2, AMBP, ANXA2, APOH, FASLG, AR, AVP, BCL2, BDKRB2,
CAD, ENTPD1, CDSN, CHI3L1, CYP2B6, CYP3A4, DNASE1, EDN1, EMD, ESR1, ESR2, FGA, FOXC2, GAS6, GCY, GGCX, GCLC, HIF1A, HMGB1, HNRNPA1, HRG, IFNA1, IFNA13, IFNG, IL2,
IL4, IL9, IL10, ITGAM, LDLR, LMNA, MIF, MMP1, MMP3, MMP9, MMP14, MTR, MYH9, NDUFB2, NFKBIL1, FURIN, SERPINF1, ABCB1, SERPINF2, PPP1R1A, PPP1R3C, PTGIR, PTGS2, PTPRC, REN,
S100A9, CCL7, CX3CL1, SELL, SELPLG, SLC2A1, SLC5A2, SLC9A3, SLC9A5, SPP1, TCF21, TEK, TNFRSF1A, TP53, UGCG, VCAM1, VTN, IL1R2, TNFSF11, TP63, ADIPOQ, LIPG, FHL5, SETD1A, DURS1,
FASTK, ACOT7, SLC9A8, SIRT1, NNT, PADI4, PLA2G15, GP6, MARCHF1, ADI1, ACSS2, RETN, HAMP, FTO, CORO7, PPP1R3B, ACSF2, FERMT3, SLC9A7, ACCS, TUBA1C, TSPAN18, DNER, MARCHF3, DAND5,
PCSK9, IS1, SLC9A9, TSPAN33, ACTBL2, SLC9A4, MIRLET7E, MIR130A, MIR136, MIR205, MIR21, POTEKP, MIR335, MIR483, POTEM, HNRNPA1P10, MIR411, MICA, LOC102724560

UMLS: C0149871
